# sphingophospholipase activity

Organism: Danio rerio
Source: Gene Ontology annotations
Aspect: molecular function
Evidence codes: IEA electronic annotation

Catalysis of the hydrolysis of a sphingophospholipid.

Genes annotated directly (1):
- smpd2b (sphingomyelin phosphodiesterase 2b): enables, IEA

Further genes annotated to more specific terms (8):
- enpp7.1 (ectonucleotide pyrophosphatase/phosphodiesterase 7, tandem duplicate 1)
- smpd5 (sphingomyelin phosphodiesterase 5)
- enpp7.2 (ectonucleotide pyrophosphatase/phosphodiesterase 7, tandem duplicate 2)
- smpdl3b (sphingomyelin phosphodiesterase acid like 3B)
- smpd2a (sphingomyelin phosphodiesterase 2a)
- smpdl3a (sphingomyelin phosphodiesterase acid like 3A)
- smpd4 (sphingomyelin phosphodiesterase 4)
- smpd1 (sphingomyelin phosphodiesterase 1)

Identifier: GO:0120570
Parent terms: is a phospholipase activity
Child terms with annotated genes: sphingomyelin phosphodiesterase activity (9)
